GO term: formation of cytoplasmic translation initiation complex
Species: Caenorhabditis elegans
Database: Gene Ontology annotations
Description: Joining of the large ribosomal subunit with the translation preinitiation complex, with release of IF2/eIF2 and IF3/eIF3 or IF5B/eIF5B. This leaves the functional ribosome at the AUG, with the methionyl/formyl-methionyl-tRNA positioned at the P site.
Identifier: GO:0001732
Synonyms: cytoplasmic translation initiation complex assembly
Parent terms: is a protein-RNA complex assembly; part of cytoplasmic translational initiation
Aspect: biological process
Evidence codes: IBA biological aspect of ancestor; IEA electronic annotation

Genes annotated directly (2):
- C37C3.2 (Eukaryotic translation initiation factor 5): involved in, IBA
- egl-45 (Eukaryotic translation initiation factor 3 subunit A): involved in, IBA; IEA

Genes annotated directly: involved in, IEA (11):
- cif-1 (COP9/Signalosome and eIF3 complex-shared subunit 1)
- eif-3.B (Eukaryotic translation initiation factor 3 subunit B)
- eif-3.C (Eukaryotic translation initiation factor 3 subunit C)
- eif-3.D (Eukaryotic translation initiation factor 3 subunit D)
- eif-3.E (Eukaryotic translation initiation factor 3 subunit E)
- eif-3.F (Eukaryotic translation initiation factor 3 subunit F)
- eif-3.G (Eukaryotic translation initiation factor 3 subunit G)
- eif-3.H (Eukaryotic translation initiation factor 3 subunit H)
- eif-3.I (Eukaryotic translation initiation factor 3 subunit I;Serine-threonine kinase receptor-associated protein)
- eif-3.K (Eukaryotic translation initiation factor 3 subunit K)
- eif-3.L (Eukaryotic translation initiation factor 3 subunit L)
